Organism: Aspergillus nidulans FGSC A4
Source: Gene Ontology annotations
Aspect: biological process
Evidence codes: IEA electronic annotation

Genes annotated directly (1):
- hmt1 (protein HMT1): involved in, IEA

GO term: cellular detoxification of cadmium ion
Any process that reduces or removes the toxicity of cadmium cations in a cell. These include transport of cadmium cations away from sensitive areas and to compartments or complexes whose purpose is sequestration.
Identifier: GO:0098849
Parent terms: is a detoxification of cadmium ion; is a cellular detoxification of metal ion; part of cellular response to cadmium ion
